alpha-1A adrenergic receptor binding
Mus musculus, Gene Ontology annotations

Binding to an alpha-1A adrenergic receptor.

Identifier: GO:0031691
Parent terms: is a adrenergic receptor binding
Aspect: molecular function
Evidence codes: ISO sequence orthology

Genes annotated directly (2):
- Arrb2 (arrestin, beta 2): enables, ISO
- Arrb1 (arrestin, beta 1): enables, ISO
